Organism: Homo sapiens
Source: Harmonizome dataset GO Biological Process Annotations 2015
Set type: biological process

Genes (8):
- ILK (integrin linked kinase)
- TNS1 (tensin 1)
- PIP5K1A (phosphatidylinositol-4-phosphate 5-kinase type 1 alpha)
- ZFAND5 (zinc finger AN1-type containing 5)
- ARID5B (AT-rich interaction domain 5B)
- SGPL1 (sphingosine-1-phosphate lyase 1)
- TMEM201 (transmembrane protein 201)
- SYNE2 (spectrin repeat containing nuclear envelope protein 2)

Set: fibroblast migration
Cell migration that is accomplished by extension and retraction of a fibroblast pseudopodium. A fibroblast is a connective tissue cell which secretes an extracellular matrix rich in collagen and other macromolecules. (Gene Ontology, GO_0010761)
Link: http://amigo.geneontology.org/amigo/term/GO:0010761
